craniolenticulosutural dysplasia
Caenorhabditis elegans, Alliance of Genome Resources disease annotations

A syndrome in neonates that is characterized by facial dysmorphism, late-closing fontanels, cataract, and skeletal defects. It has material basis in the mutation of the SEC23A gene on the 14th chromosome, with the underproduction in the collagen secreting pathway and distension of endoplasmic reticulum leading to bone defects.

Identifier: DOID:0070307
Synonyms: Boyadjiev-Jabs syndrome; CLSD; cranio-lenticulo-sutural dysplasia, CLSD
Parent terms: is a autosomal recessive disease; is a bone development disease; is a syndrome; is a Craniofacial Abnormalities
Evidence codes: IEA electronic annotation

Associated genes (1):
- sec-23 (Protein transport protein SEC23): implicated via orthology, IEA based on SEC23 (Sce), SEC23A (Hsa), sec23a (Dre)
